Organism: Schizosaccharomyces pombe
Source: Gene Ontology annotations
Aspect: molecular function
Evidence codes: IDA direct assay; IMP mutant phenotype

Genes annotated directly (1):
- pfh1 (DNA repair and recombination protein): enables, IMP PMID:25471935; IDA PMID:27185885; IDA PMID:30053106

GO term: G-quadruplex unwinding activity
Unwinding G-quadruplex structures in nucleic acids. A G-quadruplex is a specialized structure formed in DNA/RNA when sequences rich in guanine (G) assemble into a unique four-stranded arrangement.
Identifier: GO:0160225
Synonyms: G-quadruplex resolving activity; G4 unwinding activity
Parent terms: is a catalytic activity, acting on a nucleic acid
